reactive oxygen species metabolic process
Rattus norvegicus, Gene Ontology annotations

The chemical reactions and pathways involving a reactive oxygen species, any molecules or ions formed by the incomplete one-electron reduction of oxygen. They contribute to the microbicidal activity of phagocytes, regulation of signal transduction and gene expression, and the oxidative damage to biopolymers.

Identifier: GO:0072593
Synonyms: reactive oxygen species metabolism; ROS metabolic process
Parent terms: is a metabolic process
Child terms with annotated genes: superoxide metabolic process (45); hydrogen peroxide metabolic process (36); reactive oxygen species biosynthetic process (23)
Aspect: biological process
Evidence codes: IEA electronic annotation; ISO sequence orthology; ISS sequence or structural similarity

Genes annotated directly (3):
- Ndufs4 (NADH:ubiquinone oxidoreductase subunit S4): acts upstream of or within, ISO | involved in, IEA; ISO
- Pdgfb (platelet derived growth factor subunit B): involved in, ISS; ISO
- Prex1 (phosphatidylinositol-3,4,5-trisphosphate-dependent Rac exchange factor 1): acts upstream of or within, ISO | involved in, IEA

Genes annotated directly: involved in, IEA; ISO (4):
Nnt, Sesn1, Sesn2, Sh3pxd2a

Genes annotated directly: acts upstream of or within, ISO (26):
- Atp5if1 (ATP synthase inhibitory factor subunit 1)
- Bcl2 (BCL2, apoptosis regulator)
- Ccn1 (cellular communication network factor 1)
- Ccn2 (cellular communication network factor 2)
- Col6a1 (collagen type VI alpha 1 chain)
- Cuedc2 (CUE domain containing 2)
- Cyba (cytochrome b-245 alpha chain)
- Ddit4 (DNA-damage-inducible transcript 4)
- Duox1 (dual oxidase 1)
- Gls2 (glutaminase 2)
- Il19 (interleukin 19)
- Il22 (interleukin 22)
- Met (MET proto-oncogene, receptor tyrosine kinase)
- Mfsd8 (major facilitator superfamily domain containing 8)
- Mims2 (mitochondrial inner membrane scaffold 2)
- Mpv17 (mitochondrial inner membrane protein MPV17)
- mt-Nd2 (NADH dehydrogenase 2, mitochondrial)
- Ndufs6 (NADH:ubiquinone oxidoreductase subunit S6)
- Nfe2l2 (NFE2 like bZIP transcription factor 2)
- P2rx7 (purinergic receptor P2X 7)
- Prdx4 (peroxiredoxin 4)
- Rfk (riboflavin kinase)
- Snord33 (small nucleolar RNA, C/D box 33)
- Snord34 (small nucleolar RNA, C/D box 34)
- Snord35a (small nucleolar RNA, C/D box 35A)
- Vav1 (vav guanine nucleotide exchange factor 1)

Genes annotated directly: involved in, ISO (6):
Mpv17l Pmaip1 Drd5 Nox4 Ndufs3 Cyb5r4

Genes annotated directly: involved in, ISS; IEA; ISO (4):
Sod1, Ucp2, Bnip3, Pla2r1

Further genes annotated to more specific terms (69):
- Abcc1 (ATP binding cassette subfamily C member 1)
- Abcc9 (ATP binding cassette subfamily C member 9)
- Abcg2 (ATP binding cassette subfamily G member 2)
- Acox1 (acyl-CoA oxidase 1)
- Ahr (aryl hydrocarbon receptor)
- Aox3 (aldehyde oxidase 3)
- Apoa4 (apolipoprotein A4)
- Atp7a (ATPase copper transporting alpha)
- Blvra (biliverdin reductase A)
- Blvrb (biliverdin reductase B)
- Cat (catalase)
- Cbs (cystathionine beta synthase)
- Ccs (copper chaperone for superoxide dismutase)
- Cybb (cytochrome b-245 beta chain)
- Cycs (cytochrome c, somatic)
- Cyct (cytochrome c, testis)
- Cygb (cytoglobin)
- Cyp1a1 (cytochrome P450, family 1, subfamily a, polypeptide 1)
- Cyp1a2 (cytochrome P450, family 1, subfamily a, polypeptide 2)
- Cysltr1 (cysteinyl leukotriene receptor 1)
- Dmd (dystrophin)
- Duox2 (dual oxidase 2)
- Duoxa1 (dual oxidase maturation factor 1)
- Duoxa2 (dual oxidase maturation factor 2)
- Edn1 (endothelin 1)
- Egfr (epidermal growth factor receptor)
- Fancc (FA complementation group C)
- Gpx1 (glutathione peroxidase 1)
- Gpx3 (glutathione peroxidase 3)
- Hba-a1 (hemoglobin alpha, adult chain 1)
- Hba-a2 (hemoglobin alpha, adult chain 2)
- Hbb-b1 (hemoglobin, beta adult major chain)
- Immp2l (inner mitochondrial membrane peptidase subunit 2)
- Inava (innate immunity activator)
- Letmd1 (LETM1 domain containing 1)
- Lipa (lipase A, lysosomal acid type)
- Mb (myoglobin)
- Mpo (myeloperoxidase)
- Mt3 (metallothionein 3)
- Naglu (N-acetyl-alpha-glucosaminidase)
- Ncf1 (neutrophil cytosolic factor 1)
- Ncf2 (neutrophil cytosolic factor 2)
- Ncf4 (neutrophil cytosolic factor 4)
- Nos2 (nitric oxide synthase 2)
- Nos3 (nitric oxide synthase 3)
- Nox1 (NADPH oxidase 1)
- Nox3 (NADPH oxidase 3)
- Noxa1 (NADPH oxidase activator 1)
- Noxo1 (NADPH oxidase organizer 1)
- Nqo1 (NAD(P)H quinone dehydrogenase 1)
- Nrros (negative regulator of reactive oxygen species)
- Park7 (Parkinsonism associated deglycase)
- Prdx1 (peroxiredoxin 1)
- Prdx1l1 (peroxiredoxin 1-like 1)
- Prdx2 (peroxiredoxin 2)
- Prdx3 (peroxiredoxin 3)
- Prdx5 (peroxiredoxin 5)
- Prdx6 (peroxiredoxin 6)
- Prg3 (proteoglycan 3, pro eosinophil major basic protein 2)
- Pxdn (peroxidasin)
- Rac1 (Rac family small GTPase 1)
- Rac2 (Rac family small GTPase 2)
- Sh3pxd2b (SH3 and PX domains 2B)
- Slc1a1 (solute carrier family 1 member 1)
- Sod2 (superoxide dismutase 2)
- Sod3 (superoxide dismutase 3)
- Tafa4 (TAFA chemokine like family member 4)
- Txn1 (thioredoxin 1)
- Txnrd1 (thioredoxin reductase 1)
